regulation of keratinocyte proliferation
Bos taurus, Gene Ontology annotations

Any process that modulates the rate, frequency or extent of keratinocyte proliferation. Keratinocyte proliferation is the multiplication or reproduction of keratinocytes, resulting in the expansion of a cell population.

Identifier: GO:0010837
Parent terms: is a regulation of epithelial cell proliferation
Regulates: regulates keratinocyte proliferation
Child terms with annotated genes: positive regulation of keratinocyte proliferation (6); negative regulation of keratinocyte proliferation (3)
Aspect: biological process
Evidence codes: IEA electronic annotation; ISS sequence or structural similarity

Genes annotated directly (2):
- ZFP36 (ZFP36 ring finger protein): involved in, IEA; ISS
- SRSF6 (serine and arginine rich splicing factor 6): involved in, IEA; ISS

Genes annotated directly: involved in, IEA (4):
GPR15LG OVOL2 PRKD1 WDR62

Further genes annotated to more specific terms (9):
EXTL3, FGF10, FGF7, KLF9, MED1, NOTCH2, SNAI2, TGM1, YAP1
